# hsa-miR-548e-3p

Organism: Homo sapiens
Source: DIANA-TarBase v9

Targets supported by Chimeric fragments (1):
- FAM171B (family with sequence similarity 171 member B)

Targets supported by HITS-CLIP (163):
ADNP, AHCTF1, AMFR, ANKRD11, ANKRD50, ARPC1A, ATRX, BCL11A, BMPR1A, CANX, CAPZA1, CCNA2, CCP110, CCT4, CD44, CDC42BPA, CELF1, CLOCK, CNST, COG5, COL1A1, CSDE1, CSNK1A1, DGKH, DNMBP,
DNMT3B, DOCK7, DROSHA, DUSP7, DYNC1H1, EIF3J, EIF4A2, EIF4G2, EML5, EMSY, EP300, ERBIN, ESCO1, FAM222B, FAM91A1, FBXL17, FBXO45, FNDC3A, GLCCI1, GLG1, GLS, GNAQ, GRIA4, HDAC9, HEATR1,
HECW2, HERC4, HIBCH, HIPK3, HNRNPA3, HNRNPUL2, HSDL2, ILF3, IREB2, ITGA2, JADE3, JAK2, JMY, KLF6, KLHL15, LARP4B, LEMD3, LONRF1, LRRC57, MAP1B, MAP3K20, MAPK9, MAPRE2, MAT2B, MATR3,
MORF4L2, MTA3, NCOA7, NKTR, NOL4, NR2F2, NREP, NTN4, NUP43, OGDH, PAFAH1B1, PDIK1L, PHF3, PIK3CA, PIK3CB, PLK2, PNN, PPFIA1, PPM1E, PPP2R5E, PPP6R3, PSMD1, PSTPIP2, PTPRK, RAB10,
RAB2A, RALYL, RAP1GDS1, RAPGEF2, RAPGEF5, RBM34, RHOB, RHOBTB3, RICTOR, RIF1, RIMS1, RPLP0, RPS6KA3, RSL1D1, RYBP, SAMD4B, SCAPER, SEC61A1, SH3GLB1, SKIL, SLC20A1, SLC30A1, SLC7A2, SLMAP, SNX14,
SOS2, SOX4, SPOPL, SPTAN1, SPTSSA, SQLE, STK4, STOX1, TAF4, TBL1XR1, TRAPPC8, TRIM37, TRPS1, TSNAX, TTLL5, TUBGCP4, UBA2, UBE2D1, UHMK1, USP7, VEZF1, VPS13A, WNK1, WWC3, XRCC5,
YAP1, YWHAE, ZBTB20, ZBTB43, ZBTB7A, ZC3H11B, ZC3H15, ZFAND5, ZFP91, ZFP91-CNTF, ZFR, ZSWIM6, ZYG11B

Targets supported by HITS-CLIP, PAR-CLIP (22):
SNX3, TRIM33, H3-3B, NAA50, SON, AKAP13, HSPA8, APPL1, PLAGL2, FERMT2, EIF3B, FOXJ3, RNF19A, FOS, DDX6, NUFIP2, WTAP, NAV2, NAB1, KANSL1, FZD3, ENSG00000284292

Targets supported by PAR-CLIP (280):
GPRC5A SREBF2 TATDN1 GCLC CSNK1G1 PRR14L MARCKSL1 HSP90AA1 POLR3A HAPSTR1 BSCL2 STC2 AKAP17A POU2F1 TNFRSF12A RNF44 PLEKHA1 NSD3 SRSF8 PKMYT1 GMFB CDK5 PAFAH1B2 NUP214 DTD2
SRRM1 B4GALT2 DHX30 NIN CTCF RAB3IP SF3A1 CREB1 PLOD2 MAP3K5 TRIM28 TSC22D3 MOSMO ANKRD52 NCAPD2 TGFBRAP1 NUF2 MDFIC PSMD3 SURF4 TRAPPC1 ZNF12 MCM7 RFLNB SCAF4
DNMT1 MARK2 SPIN1 ARL5B PPP2CA CDKN1B DAB2 GNAI3 TLR3 TCOF1 INSIG1 RAB8A MED1 C18orf54 DSP RAB5IF ZNF644 HSD17B11 SELENOT MAP3K3 TET1 DUSP3 DDR1 HSCB TET3
LYST TMPRSS3 NLGN2 TUBB B4GALT6 BTF3 POLR3H YTHDF2 KAT6B SKAP2 GAA CUL4B WDR59 TXNRD1 SACK1G MT-ND6 PAPSS1 TADA2A NUP54 CIP2A PCM1 CBLL1 MKNK2 TOP2B ZNF148
RAD23B SHANK2 FBXO42 KAT6A RNF40 FBXO8 XPO1 USP14 SLC7A5 PCBP1 MT-ND4 ZFX SMAD5 STK38L TMED7 MAT2A CCNT2 CDCP1 ZNF24 CCND2 RECK RBM24 ZFP36L2 RNF10 DR1
DDX21 ETAA1 MIDN HMGB2 MAPKAP1 C6orf62 SLC38A2 ZBTB10 SSU72 IKZF2 MGAT1 CCNB2 MICAL3 TSLIG3A PLK1 ATF7 ALG9 TOP1 ARHGAP12 LRP6 CAV1 CCAR2 NAB2 PRPF8 NEURL4
ERO1A PTCD3 MED16 CCND1 PRPF19 BRD10 PACS1 ZMYND19 NFE2L1 TOGARAM1 R3HDM4 CTNNA1 EIF4G1 ARF1 SLC71A2 PABPC1 TMEM69 IRF2BP2 EP400 CDC42BPB HNRNPH1 SFT2D2 MLEC PHLDA2 ZNF451
PWWP3A DENND2B PAPOLA FAT1 NDST1 SLC75A1 PELI1 DYNLL2 DRAM1 ZYX ANKS6 PSMD11 SPRED2 TNFRSF1A MOV10 LCORL AMD1 TMTC3 KHSRP NONO HNRNPA2B1 IGF2BP2 RAB5B SPRTN SYNE3
DAZAP1 TGOLN2 FYRD1 PRKAR2A KPNA6 KMT2A PATZ1 SUZ12 MYO9B RMND5A CD164 AOC2 GBF1 CFAP97 INSR DUSP6 CNIH4 PPP2R5D CNP LMO4 UBQLN1 USP3 UBA1 KLHL33 ATXN7L3
PRRC2A KIAA1671 RBM12B TNPO1 VMA21 TENT4A NUP35 KLHL5 GPR107 AMOTL2 TIPARP GATAD2A LARP1 KIAA0930 CSRP1 M6PR FASN DDIT4 SPPL3 PSMB2 CLSTN1 CPSF2 EPM2AIP1 TMEM33 AHNAK
FOSL2 HSP90B1 PSMC2 THAP1 SPEN NEDD4 DAG1 CHUK TMEM266 FNDC3B SGCB ANKHD1-EIF4EBP3 LRRC58 SRSF7 NUP98 CSNK2A2 CDC42SE2 RAB18 MYBL2 PDXK MPRIP HM13 ATP1B1 CNOT3 DDA1
NPM3 FOXK1 DCP1A MSH6 INTS13
